Organism: Schizosaccharomyces pombe
Source: Gene Ontology annotations
Aspect: biological process
Evidence codes: IBA biological aspect of ancestor; ISO sequence orthology

Genes annotated directly (5):
- SPOM_SPBP4H10.12 (protein with a role in ER insertion of tail-anchored membrane proteins): involved in, IBA
- sec63 (translocation subcomplex subunit Sec63): involved in, ISO; IBA
- sec67 (translocation subcomplex subunit Sec72): involved in, ISO
- sgt2 (SGT2 family TPR repeat-containing protein): involved in, IBA
- sec61 (translocon alpha subunit Sec61): involved in, ISO

Further genes annotated to more specific terms (6):
sbh1, ste24, sec6102, sec66, sss1, sec62

GO term: post-translational protein targeting to endoplasmic reticulum membrane
The targeting of proteins to a membrane that occurs after their translation. Some secretory proteins exhibit posttranslational transport into the endoplasmic reticulum (ER) lumen: they are synthesized in their entirety on free cytosolic ribosomes and then released into the cytosol, where they are bound by chaperones which keep them in an unfolded state, and subsequently are translocated across the ER membrane.
Identifier: GO:0006620
Synonyms: posttranslational endoplasmic reticulum membrane targeting; posttranslational endoplasmic reticulum protein-membrane targeting; posttranslational protein endoplasmic reticulum membrane targeting; posttranslational protein targeting to endoplasmic reticulum membrane; posttranslational protein targeting to ER membrane; SRP-independent endoplasmic reticulum protein-membrane targeting
Parent terms: is a protein targeting to membrane; is a protein targeting to ER
Child terms with annotated genes: post-translational protein targeting to membrane, translocation (7)
